GeneRIF Biological Term Annotations
Organism: Homo sapiens
Source: Harmonizome
Statements describing functions of genes distilled from biomedical publications

sil2rsil4r: IL2RA, IL4R
biu87: HEPACAM, RASSF1
kir61sur2a: ABCC9, KCNJ8
hoscn: APOA1, ICAM1, SELE, VCAM1
vigilin: CBX5, CSF1R, CTCF, H19, HDLBP, IGF2
ugt2b17dependent: UGT2B15, UGT2B17, VDR
graafian: AMHR2, H1-8
kv32b: KCNA5, KCNC1, KCNC2
t1486c: TLR2, TLR4, TLR9
olig3tnfaip3: OLIG3, TNFAIP3
cfbp: CD2AP, MVB12A, SH3KBP1
hypothalamicpituitaryadrenocortical: ACE, BDNF
rs4664308: HLA-DQA1, PLA2R1
carcinmoma: BAX, SERPINB3
c3bi: C3, ITGAM, ITGB2, SYK
riok3: IRF3, PAK4, RIOK3, SUFU, TBK1
  RIO kinase 3. This gene was identified by the similarity of its product to the Aspergillus nidulans SUDD protein, an extragenic suppressor of the heat-sensitive bimD6 mutation that fails to attach properly to the spindle microtubules at a restrictive temperature. The specific function of this gene has not yet been determined. [provided by RefSeq, Jul 2008] (NCBI Entrez Gene Database, 8780)
transcoronary: MIR423, MMP9
satb1induced: ATM, SATB1
gmpspecific: NT5C2, NT5C3A, PDE5A
mir610mediated: LGALS1, MIR610
funtion: HAVCR1, LCN2, SLC6A4
bhlhpas: ARNT, EPAS1, HIF1A
biomembrane: SELL, SELP, SELPLG
casp8652: CASP8, FAS
mycntransfected: ABCB1, MYCN
ser9phosphorylated: GSK3B, YWHAZ
p53apoptotic: HIPK2, MDM2, TP53
lamininderived: ITGB1, LAMA1, SDC1
wich: BAZ1B, H2AX, MSH2, SMARCA5
thielbehnke: COL17A1, TGFB1, TGFBI
